Organism: Mus musculus
Source: Alliance of Genome Resources disease annotations
Evidence codes: IEA electronic annotation; TAS traceable author statement

Associated genes (23):
- Adora2a (adenosine A2a receptor): implicated, TAS (Adora2a<tm1Jfc>) PMID:20484596
- Arr3 (arrestin 3, retinal): implicated via orthology, IEA based on ARR3 (Hsa)
- Col1a1 (collagen, type I, alpha 1): implicated via orthology, IEA based on COL1A1 (Hsa)
- Col2a1 (collagen, type II, alpha 1): implicated via orthology, IEA based on COL2A1 (Hsa)
- Cpsf1 (cleavage and polyadenylation specific factor 1): implicated via orthology, IEA based on CPSF1 (Hsa)
- Fbn1 (fibrillin 1): implicated via orthology, IEA based on FBN1 (Hsa)
- Hgf (hepatocyte growth factor): implicated via orthology, IEA based on HGF (Hsa)
- Igf1 (insulin-like growth factor 1): implicated via orthology, IEA based on IGF1 (Hsa)
- Lama2 (laminin, alpha 2): implicated via orthology, IEA based on LAMA2 (Hsa)
- Loxl3 (lysyl oxidase-like 3): implicated via orthology, IEA based on LOXL3 (Hsa)
- Lrp2 (low density lipoprotein receptor-related protein 2): implicated via orthology, IEA based on lrp2a (Dre)
- Lrpap1 (low density lipoprotein receptor-related protein associated protein 1): implicated via orthology, IEA based on LRPAP1 (Hsa), lrpap1 (Dre)
- Lum (lumican): implicated via orthology, IEA based on LUM (Hsa), lum (Dre)
- Mmp2 (matrix metallopeptidase 2): implicated via orthology, IEA based on MMP2 (Hsa)
- P4ha2 (procollagen-proline, 2-oxoglutarate 4-dioxygenase (proline 4-hydroxylase), alpha II polypeptide): implicated via orthology, IEA based on P4HA2 (Hsa)
- Parl (presenilin associated, rhomboid-like): implicated via orthology, IEA based on PARL (Hsa)
- Pax6 (paired box 6): implicated via orthology, IEA based on PAX6 (Hsa)
- Primpol (primase and polymerase (DNA-directed)): implicated via orthology, IEA based on PRIMPOL (Hsa)
- Rasgrf1 (RAS protein-specific guanine nucleotide-releasing factor 1): implicated via orthology, IEA based on RASGRF1 (Hsa)
- Sco2 (SCO2 cytochrome c oxidase assembly protein): implicated via orthology, IEA based on SCO2 (Hsa)
- Slc39a5 (solute carrier family 39 (metal ion transporter), member 5): implicated via orthology, IEA based on SLC39A5 (Hsa)
- Vdr (vitamin D (1,25-dihydroxyvitamin D3) receptor): implicated via orthology, IEA based on VDR (Hsa)
- Zfp644 (zinc finger protein 644): implicated via orthology, IEA based on ZNF644 (Hsa)

Further genes annotated to more specific terms (22):
- Cabp4 (calcium binding protein 4)
- Cacna1f (calcium channel, voltage-dependent, alpha 1F subunit)
- Gnat1 (G protein subunit alpha transducin 1)
- Gnb3 (guanine nucleotide binding protein (G protein), beta 3)
- Gpr179 (G protein-coupled receptor 179)
- Grk1 (G protein-coupled receptor kinase 1)
- Grm6 (glutamate receptor, metabotropic 6)
- Gucy2e (guanylate cyclase 2e)
- Gzf1 (GDNF-inducible zinc finger protein 1)
- H2-Ab1 (histocompatibility 2, class II antigen A, beta 1)
- Lrit3 (leucine-rich repeat, immunoglobulin-like and transmembrane domains 3)
- Nyx (nyctalopin)
- Pde6b (phosphodiesterase 6B, cGMP, rod receptor, beta polypeptide)
- Rho (rhodopsin)
- Sag (S-antigen, retina and pineal gland (arrestin))
- Slc24a1 (solute carrier family 24 (sodium/potassium/calcium exchanger), member 1)
- Slitrk6 (SLIT and NTRK-like family, member 6)
- Trpm1 (transient receptor potential cation channel, subfamily M, member 1)
- Trpv3 (transient receptor potential cation channel, subfamily V, member 3)
- Vps13a (vacuolar protein sorting 13A)
- Vps13b (vacuolar protein sorting 13B)
- Vps13c (vacuolar protein sorting 13C)

Disease: myopia
A refractive error characterized by the inability to see farther objects clearly.
Identifier: DOID:11830
Synonyms: myopias; near-sightedness; nearsightedness; near vision; short-sightedness
Parent terms: is a refractive error
Child terms with annotated genes: congenital stationary night blindness (16); joint laxity, short stature, and myopia (1); Donnai-Barrow syndrome (1); multiple epiphyseal dysplasia with myopia and deafness (1); Cohen syndrome (3); degenerative myopia (2); High Myopia (1)
